endosomal transport
Caenorhabditis elegans, Gene Ontology annotations

The directed movement of substances mediated by an endosome, a membrane-bounded organelle that carries materials enclosed in the lumen or located in the endosomal membrane.

Identifier: GO:0016197
Synonyms: endosome localisation
Parent terms: is a vesicle-mediated transport; is a intracellular transport
Child terms with annotated genes: endocytic recycling (29); endosome transport via multivesicular body sorting pathway (18); retrograde transport, endosome to Golgi (32); vesicle-mediated transport between endosomal compartments (5); synaptic vesicle endosomal processing (2)
Aspect: biological process
Evidence codes: IBA biological aspect of ancestor; IDA direct assay; IGI genetic interaction; IMP mutant phenotype; NAS non-traceable author statement

Genes annotated directly (13):
- blos-1 (Biogenesis of lysosome-related organelles complex 1 subunit 1): involved in, IMP PMID:22916203; NAS PMID:22916203; IBA
- blos-2 (Biogenesis of lysosome-related organelles complex 1 subunit 2): involved in, IMP PMID:22916203; NAS PMID:22916203; IBA
- blos-4 (Biogenesis of lysosome-related organelles complex 1 subunit 4): involved in, IMP PMID:22916203; NAS PMID:22916203
- dnpp-1 (Aspartyl aminopeptidase): involved in, IGI with tat-1 PMID:23427264; IGI with chat-1 PMID:23427264
- dsbn-1 (Dysbindin protein homolog): involved in, IMP PMID:22916203; NAS PMID:22916203
- gbf-1 (Golgi-specific brefeldin A-resistance guanine nucleotide exchange factor 1 homolog): involved in, IMP PMID:23840591
- glo-2 (Biogenesis of lysosome-related organelles complex 1 subunit 6;Biogenesis of lysosome-related organelles complex 1 subunit 7): involved in, IMP PMID:22916203; NAS PMID:22916203
- mutd-1 (Biogenesis of lysosome-related organelles complex 1 subunit 5): involved in, IMP PMID:22916203; NAS PMID:22916203
- rab-7 (Ras-related protein Rab-7a): involved in, IMP PMID:10588660
- sel-2 (Putative neurobeachin homolog): involved in, IMP PMID:17215302
- snpn-1 (SNAPIN protein homolog): involved in, IMP PMID:22916203; NAS PMID:22916203; IBA
- sorf-1 (Suppressor of organelle fusion 1): involved in, IDA PMID:26783301
- sorf-2 (Suppressor of organelle fusion 2): involved in, IDA PMID:26783301

Genes annotated directly: involved in, IBA (9):
- wshc-4 (HEPN_LA2681 domain-containing protein)
- arl-8 (ADP-ribosylation factor-like protein 8B)
- vps-16 (Vacuolar protein sorting-associated protein 16 homolog)
- vps-4 (vesicle-fusing ATPase)
- itsn-1 (Intersectin-1;SH3 domain-containing protein)
- lst-4 (PX domain-containing protein;Sorting nexin lst-4)
- gop-1 (Protein CLEC16A homolog)
- Y73B6BL.289 (Biogenesis of lysosome-related organelles complex 1 subunit 2)
- aka-1 (FYVE-type domain-containing protein)

Complexes and other annotated entities (2):
- Sorf-1-Sorf-2 complex: involved in, IDA PMID:26783301
- Bloc-1 complex: involved in, NAS PMID:22916203

Further genes annotated to more specific terms (73):
sand-1 pad-1 mon-2 vps-24 C01A2.4 R08E3.3 ehbp-1 num-1 vps-25 R12C12.5 rab-14 rab-8 vps-52 vps-29 soap-1 vps-51 vps-35 rabr-1 snx-27 vps-53 fat-3 Y74C10AL.2 hgrs-1 vps-26 ddl-2
snx-1 rme-8 rbc-1 rab-35 vps-54 tbc-1 rab-10 tbc-10 mvb-12 trpp-10 vti-1 snx-17 apd-3 alx-1 rab-6.2 snx-3 M01F1.9 maa-1 R06F6.8 T10F2.5 T19A6.1 D2096.11 tsg-101 M116.5 hsp-1
C52B9.4 sdpn-1 C30B5.2 rab-6.1 trpp-9 vps-2 vps-28 rme-1 did-2 sedl-1 rbg-3 vps-22 vps-60 rme-4 vps-50 vps-36 F26G1.1 ego-2 rfip-1 chmp-7 stam-1 vps-20 vps-32.1
